PCIF1 (Homo sapiens): relations recorded in MSigDB transcription factor motif sets

PCIF1 has its expression controlled by CREB1; E2F1; E2F4; E4F1; EGR1; EGR4; ETS2; FOXO4; GTF3A; LEF1; MAZ; NKX2-1; NRF1; PAX5; RB1; SP1; SP3; TFAP2A; TFAP2C; TFCP2; TFDP1; TFDP2; YY1.